Organism: Saccharomyces cerevisiae S288C
Source: Gene Ontology annotations
Aspect: molecular function
Evidence codes: IBA biological aspect of ancestor; IDA direct assay; IEA electronic annotation; IGI genetic interaction; IMP mutant phenotype; IPI physical interaction; ISS sequence or structural similarity; NAS non-traceable author statement

Genes annotated directly (27):
- CAM1 (translation elongation factor EF1B gamma): enables, IMP PMID:12824466
- CHA4 (Cha4p): enables, IDA PMID:8889513
- COM2 (Com2p): enables, IDA PMID:24236068
- GCN4: enables, IDA PMID:16581788; IMP PMID:16581788; IEA
- GLN3 (nitrogen-responsive transcriptional regulator GLN3): enables, IDA PMID:8655543; IMP PMID:8655543; IEA
- GSM1: enables, IDA PMID:16785442; IMP PMID:16785442; IBA
- HCM1 (Hcm1p): enables, IDA (has input CIN8) PMID:16912276; IMP (has input CIN8) PMID:16912276; IMP (has input FKH1) PMID:16912276; IMP (has input DSN1) PMID:16912276; 6 more
- HSF1: enables, IDA PMID:3044612; IEA; IBA
- KAR4 (Kar4p): enables, IDA PMID:17101777; IGI with KAR3 PMID:17101777; IMP PMID:17101777
- MAL33: enables, ISS (part of regulation of DNA-templated transcription; occurs in nucleus) PMID:10447589
- MAL63: enables, IMP (part of regulation of DNA-templated transcription; occurs in nucleus) PMID:10447589
- NDT80: enables, IDA PMID:9660952; IMP PMID:9660952; IEA; IBA
- PHD1 (Phd1p): enables, IMP PMID:16449570; IBA
- PHO4: enables, IMP (part of cellular response to phosphate starvation; has input PHO5) PMID:2183025; IMP PMID:2183025
- RAP1: enables, IDA PMID:18195009; IDA PMID:20559389
- RDR1 (Rdr1p): enables, IMP PMID:11882665; IBA
- SEF1 (Sef1p): enables, IDA (part of regulation of transcription by RNA polymerase II; occurs in nucleus) PMID:39565215; IEA
- SKN7: enables, IDA PMID:11854400; IDA PMID:9118942; IMP PMID:9118942; IEA; 1 more
- SOK2 (Sok2p): enables, IBA; ISS PMID:8524252
- STB5 (Stb5p): enables, IDA PMID:11943786; IMP PMID:11943786
- STE12: enables, IDA (has input STE2) PMID:2558054; IEA; IBA
- TEC1 (Tec1p): enables, IDA PMID:10652102; IEA
- TYE7 (Tye7p): enables, IDA PMID:10606743
- WAR1 (War1p): enables, IMP PMID:12588995
- XBP1 (Xbp1p): enables, IDA PMID:9343412
- YAP1: enables, IDA PMID:11056165; IEA
- YAP3 (Yap3p): enables, IDA PMID:9372930; IEA

Genes annotated directly: enables, IBA (8):
ERT1, REB1, NSI1, MIT1, ROF1, AZF1, UGA3, LYS14

Genes annotated directly: enables, IEA (35):
- ACA1 (Aca1p)
- ARR1 (Arr1p)
- CAD1 (Cad1p)
- CAT8
- CIN5 (Cin5p)
- CST6 (Cst6p)
- CUP2 (Cup2p)
- DAL80 (Dal80p)
- FAP1 (Fap1p)
- FHL1 (Fhl1p)
- FKH1
- FKH2
- GAL4
- GAT1 (Gat1p)
- GZF3 (Gzf3p)
- HAA1 (Haa1p)
- HAC1
- HAL9 (Hal9p)
- HAP1 (Hap1p)
- HAP2 (transcription activator HAP2)
- LEU3 (leucine-responsive transcriptional regulator LEU3)
- MAC1 (Mac1p)
- MET28 (Met28p)
- PDR1
- PPR1 (Ppr1p)
- PUT3 (Put3p)
- RFX1 (Rfx1p)
- ROX1 (Rox1p)
- SKO1 (Sko1p)
- STP1 (Stp1p)
- TBS1 (Tbs1p)
- TOG1 (Tog1p)
- YAP5 (Yap5p)
- YAP6 (Yap6p)
- YAP7 (Yap7p)

Genes annotated directly: enables, IEA; IBA (4):
- CBF1 (Cbf1p)
- HMS2 (Hms2p)
- MGA1 (Mga1p)
- SFL1 (Sfl1p)

Complexes and other annotated entities (4):
- IME1-UME6 transcription activation complex: enables, NAS PMID:8628320
- CCAAT-binding factor complex: enables, NAS PMID:16278450
- SBF transcription complex: enables, IPI PMID:10490612
- MBP transcription complex: enables, NAS PMID:8372350

Further genes annotated to more specific terms (109):
ABF1 ACE2 ADR1 AFT1 AFT2 ARG80 ARG81 ARO80 ASG1 ASH1 BAS1 CEP3 CRZ1 CUP9 DAL81 ECM22 EDS1 EUC1 FLO8 FPR1 FZF1 GAT2 GCR1 GIS1 HAP3
HAP5 HMLALPHA2 HMRA1 HMRA2 HMS1 HOT1 INO2 INO4 MAL13 MATALPHA2 MBP1 MCM1 MET31 MET32 MET4 MIG1 MIG2 MIG3 MOT3 MSN1 MSN2 MSN4 NRG1 NRG2 OAF1
OAF3 PDR3 PDR8 PHO2 PIP2 PUL4 PZF1 RDS1 RDS2 RGM1 RGT1 RIM101 RLM1 RME1 RPH1 RPN4 RSC3 RSC30 RSF2 RTG1 RTG3 SDD4 SFP1 SIP4 SMP1
STB3 STB4 STP2 SUM1 SUT1 SUT2 SWI4 SWI5 SWI6 TBF1 TDA9 TEA1 THI2 TOD6 TOS8 UME6 UPC2 URC2 USV1 VHR1 WTM2 YAR1 YGR067C YHP1 YJL206C
YKL222C YLL054C YLR278C YOX1 YPR196W YRM1 YRR1 ZAP1 ZNF1

GO term: DNA-binding transcription factor activity
A transcription regulator activity that modulates transcription of gene sets via selective and non-covalent binding to a specific double-stranded genomic DNA sequence (sometimes referred to as a motif) within a cis-regulatory region. Regulatory regions include promoters (proximal and distal) and enhancers. Genes are transcriptional units, and include bacterial operons.
Identifier: GO:0003700
Synonyms: DNA binding transcription factor activity; gene-specific transcription factor activity; sequence-specific DNA binding transcription factor activity
Parent terms: is a transcription regulator activity
Child terms with annotated genes: DNA-binding transcription factor activity, RNA polymerase II-specific (164); DNA-binding transcription activator activity (57); DNA-binding transcription repressor activity (23)
